# Ulnar Hypoplasia

Organism: Homo sapiens
Source: Harmonizome dataset DisGeNET Gene-Phenotype Associations
Set type: phenotype
Association: gene-phenotype associations curated from genetic association studies
Measurement: genetic association by data aggregation from genome-wide association and other genetic association studies

Genes (50):
- APC (APC regulator of Wnt signaling pathway)
- B2M (beta-2-microglobulin)
- BMPR1B (bone morphogenetic protein receptor type 1B)
- BRCA1 (BRCA1 DNA repair associated)
- BRCA2 (BRCA2 DNA repair associated)
- BRIP1 (BRCA1 interacting DNA helicase 1)
- CCDC8 (coiled-coil domain containing 8 subunit of 3M complex)
- CHST3 (carbohydrate sulfotransferase 3)
- COL2A1 (collagen type II alpha 1 chain)
- CUL7 (cullin 7)
- DHODH (dihydroorotate dehydrogenase (quinone))
- ERCC4 (ERCC excision repair 4, endonuclease catalytic subunit)
- EXOC6B (exocyst complex component 6B)
- EXT1 (exostosin glycosyltransferase 1)
- EXT2 (exostosin glycosyltransferase 2)
- FANCA (FA complementation group A)
- FANCB (FA complementation group B)
- FANCC (FA complementation group C)
- FANCD2 (FA complementation group D2)
- FANCE (FA complementation group E)
- FANCF (FA complementation group F)
- FANCG (FA complementation group G)
- FANCI (FA complementation group I)
- FANCL (FA complementation group L)
- FANCM (FA complementation group M)
- FGF10 (fibroblast growth factor 10)
- FGFR2 (fibroblast growth factor receptor 2)
- FGFR3 (fibroblast growth factor receptor 3)
- GDF5 (growth differentiation factor 5)
- IHH (Indian hedgehog signaling molecule)
- JAG1 (jagged canonical Notch ligand 1)
- LRP4 (LDL receptor related protein 4)
- MAD2L2 (mitotic arrest deficient 2 like 2)
- OBSL1 (obscurin like cytoskeletal adaptor 1)
- PALB2 (partner and localizer of BRCA2)
- PDE4D (phosphodiesterase 4D)
- PIGT (phosphatidylinositol glycan anchor biosynthesis class T)
- PRKAR1A (protein kinase cAMP-dependent type I regulatory subunit alpha)
- RAD51 (RAD51 recombinase)
- RAD51C (RAD51 paralog C)
- RECQL4 (RecQ like helicase 4)
- RFWD3 (ring finger and WD repeat domain 3)
- RPL26 (ribosomal protein L26)
- SALL4 (spalt like transcription factor 4)
- SHOX (SHOX homeobox)
- SLX4 (SLX4 structure-specific endonuclease subunit)
- TBX3 (T-box transcription factor 3)
- UBE2T (ubiquitin conjugating enzyme E2 T)
- XRCC2 (X-ray repair cross complementing 2)
- ZBTB16 (zinc finger and BTB domain containing 16)

Link: https://www.disgenet.org/browser/0/1/0/C1860614
